Organism: Mus musculus
Source: Gene Ontology annotations
Aspect: biological process
Evidence codes: IDA direct assay; IEA electronic annotation; IGI genetic interaction; IMP mutant phenotype; ISO sequence orthology

Genes annotated directly (9):
- Doc2g (double C2, gamma): acts upstream of or within, IGI with Rph3a, Doc2a, Doc2b PMID:21521611 | involved in, IEA
- Doc2a (double C2, alpha): acts upstream of or within, IDA (occurs in excitatory synapse) PMID:21521611; IGI with Rph3a, Doc2b, Doc2g PMID:21521611 | involved in, IEA
- Rph3a (rabphilin 3A): acts upstream of or within, IGI with Doc2a, Doc2b, Doc2g PMID:21521611 | involved in, IEA
- Rims1 (regulating synaptic membrane exocytosis 1): involved in, IGI with Rims1, Rims2 (occurs in hippocampal neuron; occurs in excitatory synapse) PMID:21262469; IGI with Rims1, Rims2 (occurs in hippocampal neuron; occurs in inhibitory synapse) PMID:21262469
- Rims2 (regulating synaptic membrane exocytosis 2): involved in, IGI with Rims1, Rims2 (occurs in hippocampal neuron; occurs in excitatory synapse) PMID:21262469; IGI with Rims1, Rims2 (occurs in hippocampal neuron; occurs in inhibitory synapse) PMID:21262469
- Unc13b (unc-13 homolog B): involved in, ISO
- Syt1 (synaptotagmin I): acts upstream of or within, IMP PMID:21521611
- Stx1b (syntaxin 1B): involved in, IMP (occurs in hippocampal neuron) PMID:18703708; IGI with Stx1a (occurs in hippocampal neuron; occurs in excitatory synapse) PMID:24133272
- Doc2b (double C2, beta): acts upstream of or within, IDA PMID:21521611; IGI with Rph3a, Doc2a, Doc2g PMID:21521611 | involved in, IEA

GO term: spontaneous neurotransmitter secretion
Neurotransmitter secretion that occurs in the absence of the action of a secretagogue or a presynaptic action potential.
Identifier: GO:0061669
Synonyms: stimulus-independent neurotransmitter secretion
Parent terms: is a neurotransmitter secretion; part of spontaneous synaptic transmission
